Structure: oocyte (part 2 of 2)
Species: Caenorhabditis elegans
Database: WormBase anatomy annotations
Description: a female haploid germ cell.
Identifier: WBbt:0006797
Parent terms: is a hermaphrodite-specific; is a germ cell

Genes expressed here: enriched, WBPaper00065975, continued:
cogc-6, cogc-8, coh-1, coh-4, coq-1, cosa-1, cox-11, cox-17, cox-19, cpb-1, cpb-3, cpg-8, cpna-3, cpsf-4, cpt-1, cpt-6, crh-2, crld-1, crml-1, crn-4, csa-1, cst-1, ctf-8, ctg-1, ctr-9,
cup-15, cup-5, cutc-1, cwc-15, cwf-19L2, cwn-1, cyb-3, cyd-1, cyl-1, cyn-1, cyn-10, cyn-12, cyn-8, cyn-9, cyp-13B2, cyp-25A3, cyp-31A5, cyy-1, D1007.4, D1014.2, D1014.4, D1025.1, D1037.1, D1046.2, D1054.1,
D1065.6, D1081.6, D1086.19, D2005.3, D2005.7, D2023.8, D2024.5, D2030.11, D2030.8, D2045.7, dad-1, daf-1, daf-14, daf-15, daf-19, daf-5, damt-1, dars-2, daz-1, dcap-2, dct-1, ddl-1, ddp-1, ddx-52, depd-5,
dex-1, dgk-4, dhfr-1, dhgd-1, dhhc-3, dhhc-7, dhhc-8, dhhc-9, dhps-1, dhs-17, dhs-19, dhs-22, dib-1, dis-3, dkf-1, dlg-1, dmd-6, dmd-9, dmsr-4, dnc-6, dnj-10, dnj-11, dnj-15, dnj-17, dnj-18,
dnj-21, dnj-26, dnj-27, dnj-4, dnj-5, dnj-8, dod-18, dolk-1, dot-1.4, dpf-3, dph-1, dph-2, dph-6, dph-7, dpy-10, dpy-11, dpy-19, dpy-21, dpy-23, dpy-27, dpy-28, drap-1, drr-2, dsb-2, dsbn-1,
dsh-1, dtmk-1, dvc-1, dxbp-1, DY3.8, dyf-11, dylt-1, E01B7.2, E02D9.1, E02H1.6, eaf-1, eak-7, eat-17, eat-20, ebp-1, ech-3, eco-1, edg-1, EEED8.12, EEED8.14, EEED8.15, EEED8.2, EEED8.3, EEED8.4, efl-1,
efl-3, efn-4, efr-3, EGAP2.1, egc-1, egl-18, egl-4, egl-9, ego-1, ego-2, egrh-1, egrh-2, egrh-3, eif-2Bdelta, eif-2Bepsilon, ekl-5, elf-1, elks-1, elli-1, elo-4, elof-1, elt-6, emc-5, emc-6, emg-1,
emr-1, enee-1, eng-1, enri-1, enri-2, ent-1, ent-5, ent-6, eor-2, epg-4, ept-1, era-1, eral-1, erd-2.2, erg-28, erh-1, eri-12, eri-9, ero-1, erp-44.3, ess-2, exc-12, exc-9, exl-1, F01E11.3,
F01F1.11, F01F1.15, F02E11.4, F02E9.1, F02E9.5, F02E9.7, F02H6.2, F02H6.3, F02H6.4, F08B4.3, F08B6.1, F08F3.6, F08G12.1, F08G12.3, F08G2.4, F08G2.7, F09G2.8, F09G8.7, F10D11.2, F10E7.1, F10E9.11, F10E9.3, F10E9.4, F10E9.5, F10E9.7,
F10G2.4, F11A10.5, F11C3.1, F11G11.5, F12A10.8, F12E12.1, F12F6.8, F13B12.1, F13B12.6, F13G3.10, F13G3.7, F13H10.3, F13H6.4, F13H8.2, F14B6.3, F14D2.11, F14D2.15, F14H3.3, F14H3.4, F14H3.5, F14H3.6, F15A4.10, F15A4.2, F15B9.10, F16A11.1,
F16B12.4, F17A2.13, F17E5.2, F18A12.7, F18C5.10, F19B10.2, F19B6.1, F19C6.12, F19C7.3, F19F10.11, F20C5.6, F20G2.7, F20G4.2, F20H11.1, F21D5.4, F21D5.7, F21F3.4, F21F3.6, F21F3.7, F22E5.17, F22E5.9, F22F7.7, F23D12.10, F23D12.4, F23F1.10,
F23F1.5, F23H11.2, F25B4.7, F25B5.6, F25G6.8, F25H5.10, F25H9.2, F26D11.1, F26E4.4, F26E4.7, F26F4.9, F26G1.1, F26H11.4, F26H9.5, F27B3.6, F27D4.7, F27D4.8, F28B12.1, F28B3.6, F28C10.3, F28D9.4, F28F8.9, F28H1.1, F28H6.6, F30A10.3,
F30F8.10, F30F8.9, F31A3.5, F31B9.3, F31D4.2, F31D4.5, F31E8.4, F31E9.6, F31F6.2, F31F6.3, F32B4.8, F32D1.11, F32D8.14, F32D8.5, F33E2.5, F33H2.2, F33H2.3, F34D10.4, F35C11.5, F35C8.8, F35D2.3, F35G2.1, F35G2.3, F36A2.9, F37A4.1,
F37A4.2, F37B12.3, F37B4.10, F37F2.2, F38B7.3, F39B2.5, F39F10.4, F39G3.3, F39H11.1, F39H2.3, F40F11.3, F40F4.7, F40F8.1, F40F8.11, F40G12.11, F41H10.4, F42A9.6, F42A9.8, F42G4.7, F42H10.2, F43G6.10, F43G9.13, F43H9.3, F44B9.5, F44E2.6,
F44E7.17, F44F1.6, F44G4.3, F45E10.2, F45F2.11, F45H11.8, F46H5.4, F47B10.9, F47D12.9, F47G3.3, F47G4.4, F48B9.8, F48C1.5, F48F7.6, F49E8.6, F52C12.2, F52C6.2, F52C6.3, F52D10.2, F52D2.12, F53B3.5, F53C11.4, F53E10.6, F53F10.8, F53F8.3,
F53F8.5, F53H4.4, F54B11.5, F54C4.4, F54C9.9, F54D5.2, F54D8.6, F54F2.7, F54F2.9, F55D12.5, F55F10.1, F55G1.7, F56A8.9, F56C11.3, F56D1.1, F56D2.5, F56D5.5, F56F4.8, F56G4.6, F57A10.4, F57B10.8, F58B3.4, F58B3.6, F58D5.5, F58H1.3,
F58H1.5, F59A2.5, F59A3.12, F59A3.2, F59B2.8, F59C12.3, F59C6.12, F59E12.1, famh-136, fask-1, fath-1, fbf-1, fbf-2, fbxa-120, fbxa-123, fbxa-141, fbxa-153, fbxa-169, fbxa-197, fbxa-2, fbxa-215, fbxa-83, fbxa-97, fbxc-18, fbxc-26,
fbxc-33, fbxc-42, fbxc-50, fbxc-51, fbxl-2, fbxl-3, fce-1, fce-2, fdx-2, fem-3, fib-1, fic-1, fkh-3, flad-1, flcn-1, fld-1, flh-2, fnip-2, fog-1, fox-1, frg-1, frh-1, frm-3, frm-5.1, frm-5.2,
frpr-19, fsn-1, fubl-3, fzr-1, fzy-1, gadr-2, gadr-3, gale-1, gap-2, garr-1, gcc-1, gcc-2, gcl-1, gcna-1, gcy-18, gcy-33, gei-14, gei-4, gei-8, gem-4, ger-1, gex-5, gfi-2, gfi-3, gfl-1,
gfm-1, ggtb-1, git-1, gkow-1, gla-3, gld-3, gld-4, gldi-11, gldi-2, gldi-3, glit-1, glo-2, glp-1, glrx-22, gly-10, gly-11, gly-14, gly-20, gly-3, gly-4, gly-5, gly-7, gon-14, gpn-1, grdn-1,
grif-1, grk-1, grl-10, grld-1, grp-1, gsox-1, gst-43, gsto-3, gtf-2E1, gtf-2H5, gtsf-1, guk-1, gut-2, gyg-2, H01M10.1, H04D03.2, H04D03.6, H06H21.11, H06I04.3, H11L12.1, H14A12.3, H18N23.2, H25P19.1, H27A22.1, H31G24.3,
haf-2, haf-3, hal-2, ham-1, ham-3, hap-1, hbl-1, hbs-1, hda-4, heri-1, hex-4, hil-2, hil-4, hil-5, him-19, him-5, him-8, hinf-1, his-74, hlh-2, hmbx-1, hmg-1.1, hmg-20, hmg-4, hmgr-1,
hmr-1, hmt-1, hnd-1, hop-1, hpk-1, hpl-1, hpo-27, hpo-29, hpo-9, hrde-2, hrde-4, hrdl-1, hrpa-1, hrpf-2, hrpu-1, hse-5, hsf-1, hsp-75, hst-1, hst-2, hst-6, htip-2, htt-1, htz-1, hut-1,
hyl-1, idi-1, ifg-1, igdb-1, iglr-3, ilcr-2, ima-1, ima-3, imp-1, impt-1, ina-1, inft-2, ing-3, ins-34, intk-1, ints-2, inx-10, inx-2, inx-21, inx-3, inx-7, ipla-6, ippk-1, ire-1, ivph-3,
jamp-1, JC8.4, jhdm-1, jmjc-1, jmjd-2, jmjd-3.2, jtr-1, K01G12.3, K01G5.10, K02B12.2, K03A11.1, K03H1.11, K03H1.13, K03H1.7, K04B12.2, K04C1.3, K04C1.5, K04C2.3, K04F10.7, K04G2.10, K04G7.1, K05B2.2, K05C4.5, K06B9.4, K06H7.2,
K06H7.7, K07A1.1, K07A1.10, K07A1.15, K07A1.17, K07B1.7, K07D4.1, K07E3.1, K07E3.2, K07E8.7, K07F5.14, K08E4.2, K08E4.3, K08E7.5, K08F4.3, K08F9.4, K09A11.1, K09E3.7, K09E9.3, K10B3.5, K10C3.4, K10C3.5, K10D3.10, K10D3.4, K11D2.4,
K11H3.4, K12H4.3, K12H6.2, K12H6.6, kbp-1, kbp-2, kbp-3, kbp-4, kbp-5, kbrl-1, kcc-1, kel-20, kin-18, kin-20, kin-29, kin-32, kin-34, klp-12, kup-1, kxd-1, laat-1, lab-2, lad-2, laf-1, lag-1,
lam-1, larp-1, larp-5, lat-1, lect-2, lelo-3, lem-3, let-413, let-49, let-60, let-607, let-630, let-716, lgg-2, lgg-3, lhpp-1, lido-1, lido-5, lido-9, lin-12, lin-15A, lin-24, lin-26, lin-29, lin-36,
lin-42, lin-65, lin-66, lip-1, lipt-1, lit-1, lmd-1, lmp-1, lmtr-3, lon-2, lpd-2, lpl-1, lron-11, lrpr-1, lsd-1, lsl-1, lsm-4, lsm-8, lsy-12, lsy-2, luc-7L, lyst-1, M01E5.2, M01E5.3, M01E5.4,
M01F1.4, M02B1.3, M02B7.2, M02B7.7, M02D8.3, M02E1.1, M03B6.4, M04F3.4, M106.2, M106.3, M106.7, M106.8, M110.3, M151.2, M151.3, M151.7, M176.11, M199.2, mab-10, mab-20, maco-1, madd-3, madf-11, madf-2, madf-5,
madf-8, magi-1, magu-2, mals-1, mam-4, manf-1, mans-1, mans-4, marc-6, mbk-1, mbtr-1, mcm-10, mct-2, mct-5, mct-6, mcu-1, mdmh-35, mdt-10, mdt-18, mdt-22, mdt-26, mdt-6, mec-6, mec-8, meic-1,
mel-26, melo-1, melo-2, memb-1, memb-2, mes-1, mes-4, met-1, metl-6, metr-1, mett-10, mex-5, mex-6, mfap-1, mff-1, mff-2, mfsd-10, mfsd-12, mfsd-13.1, mgrn-1, mics-1, mig-15, mig-23, mig-32, mis-12,
misc-1, mjl-1, mkk-4, mlt-10, mltn-2, mltn-7, mml-1, moa-2, mob-1, mob-3, mob-4, mog-1, mom-2, mom-4, mom-5, mpc-2, mppa-1, mppe-1, mrp-4, mrpl-10, mrpl-11, mrpl-34, mrpl-40, mrpl-48, mrpl-51,
mrpl-53, mrps-10, mrps-16, mrps-18A, mrps-18B, mrps-28, mrps-34, mrps-35, mrt-2, msh-5, mspn-1, mstr-1, mtcu-2, mtg-1, mthf-1, mtk-1, mtm-3, mtpn-1, mtrf-1L, mttu-1, mtx-1, mut-14, mut-15, mut-7, mutd-1,
mxl-1, mxl-2, myrf-1, myrf-2, mys-2, mys-4, mzt-1, nab-1, nabp-1, nasp-1, natb-1, natc-2, natc-3, nca-2, ncbp-1, ncbp-2, ncs-2, ncx-3, ndua-1, ndx-3, ndx-4, neg-1, nekl-1, nep-1, nepr-1,
nfi-1, nhl-2, nhr-12, nhr-138, nhr-154, nhr-161, nhr-181, nhr-2, nhr-20, nhr-21, nhr-237, nhr-243, nhr-256, nhr-286, nhr-40, nhr-56, nhr-60, nhr-66, nhr-7, nhr-78, nhr-86, nhr-94, nhr-95, nhx-8, nipa-1,
nipi-3, nlp-36, noah-2, noca-2, nol-10, nol-16, nono-1, nonu-1, nos-1, nos-2, nos-3, npp-8, npr-11, npr-17, npr-4, nra-1, nra-2, nrd-1, nrde-3, nrx-1, nssp-35, nssp-7, nstp-1, nstp-10, nstp-5,
nsy-1, nsy-7, nth-1, nuaf-6, num-1, nyn-2, ogr-2, ooc-3, orc-1, osr-1, osta-3, ostb-1, ostd-1, ostf-4, otub-3, otub-4, oxy-5, pabp-2, pad-2, pafo-1, pak-1, pak-2, pan-1, panl-2, pap-1,
paqr-1, par-3, pat-3, patr-1, pcm-1, pcmd-1, pcs-1, pct-1, pcyt-1, pcyt-2.1, pde-3, pdk-1, pdp-1, pdr-1, pdtf-1, peli-1, pen-2, perm-3, pes-10, pes-5, pfkb-1.2, pgam-5, pgap-3, pgph-2, pgs-1,
pha-1, phb-2, phf-31, phip-1, phka-1, phkg-1, phlp-2, picc-1, pid-1, piga-1, pigb-1, pigc-1, pigl-1, pign-1, pigs-1, pigt-1, pigu-1, pigv-1, pigw-1, pir-1, pir-2, pix-1, pkc-1, pkhm-2, plr-1,
plx-1, pmk-1, pmp-3, pnc-1, pnc-2, pnn-1, pole-3, polk-1, popl-4, popl-5, pot-2, pot-3, ppcd-1, ppgn-1, pph-4.2, pph-6, ppk-1, ppm-1.G, pps-1, pptr-1, pqbp-1.2, pqe-1, pqn-15, pqn-20, pqn-39,
pqn-65, pqn-67, pqn-70, pqn-82, prcc-1, prde-1, prel-1, prel-3, pro-1, pro-2, prom-1, prp-17, prp-18, prp-31, prp-40, prx-14, pry-1, psf-1, psf-2, pssy-1, pst-1, ptp-2, ptr-3, ptrg-1, ptrn-1,
puf-6, puf-7, puf-9, pup-2, pup-3, pwp-1, pxd-1, pzf-1, pzls-1, qns-1, R02D5.8, R03G5.6, R04B3.2, R04F11.5, R05D11.9, R05D7.7, R05F9.9, R05H11.1, R06C7.2, R06C7.6, R07E4.5, R07G3.7, R08B4.3, R08D7.4, R08D7.5,
R09A8.2, R10D12.13, R10D12.8, R10E12.2, R10E4.1, R10E4.11, R10H10.7, R11.3, R119.1, R11H6.2, R11H6.5, R12B2.2, R12C12.5, R12C12.6, R12C12.7, R12E2.11, R12E2.8, R13A5.7, R144.10, R144.11, R144.3, R148.5, R166.3, R186.8, rab-10,
rab-39, rad-54.L2, rap-1, rars-2, rbbp-5, rbc-2, rbm-17, rbm-25, rbm-26, rbm-3.1, rbm-34, rbm-42, rbm-7, rbmx-2, rbr-2, rcat-1, rde-10, rde-11, rde-3, rec-1, ref-1, rei-1, rev-3, rexd-1, rfk-1,
rft-2, rga-9, rgl-1, rgs-7, rheb-1, rhgf-2, rhy-1, ric-7, rif-1.1, rif-1.2, rig-4, rilp-1, rlbp-1, rmh-1, rnf-145, rnf-5, rnh-1.2, rnp-1, rnp-7, rnt-1, rom-1, romo-1, rpac-19, rpb-11, rpb-12,
rpb-4, rpb-6, rpb-9, rpoa-12, rpoa-2, rrf-1, rsa-1, rskd-1, rsks-1, rsp-2, rsp-4, rsp-5, rsp-6, rsp-8, rtcb-1, rtfo-1, sago-1, sams-3, sand-1, sap-49, saps-1, sax-3, sax-7, scd-1, scp-1,
scpl-1, scpl-3, scpl-4, sdc-2, sdn-1, sdz-15, sdz-21, sdz-36, sdz-37, sdz-7, sea-1, sec-20, sec-3, sec-61.A, sec-61.G, seip-1, sel-10, sel-12, sel-13, sel-8, selt-1.2, sem-5, serp-1.2, set-12, set-13,
set-15, set-17, set-22, set-24, set-26, set-31, set-5, set-6, set-9, sftd-3, sfxn-2, sgnh-1, sgt-1, shc-1, sid-1, sinh-1, sir-2.3, sir-2.4, skat-1, skn-1, skr-13, skr-16, skr-21, slc-17.2, slc-17.7,
slc-25A10, slc-25A18.1, slc-25A26, slc-25A32, slc-25A51, sld-2, slfl-3, slfl-4, sli-1, slx-1, smg-6, smgl-1, smgl-2, smim-14, smk-1, smn-1, smo-1, smp-1, smr-1, sms-1, sms-2, smut-1, sna-1, sna-2, snf-1,
snf-6, snn-1, snpc-1.2, snpn-1, snr-2, snr-6, snrp-27, snrp-3, snu-23, snx-17, snx-27, soap-1, soc-3, soem-1, sop-2, sop-3, sorf-1, spas-1, spat-1, spg-20, spg-7, spgt-1, spin-4, spo-11, spr-3,
spr-4, sprp-4, spt-4, sptf-3, sqv-3, srdf-3, srfb-1, srpa-68, srrt-1, ssb-1, ssna-1, stau-1, stc-1, sto-1, strl-1, stt-3, sucg-1, suco-1, sumv-1, supr-1, sur-6, sut-1, sut-6, swan-2, swd-2.1,
sws-1, swsn-7, syd-2, syf-2, sym-4, syp-1, syp-2, syp-3, syp-4, syp-6, syx-16, syx-18, syx-3, syx-6, szy-4, szy-5, T01B7.5, T01C3.2, T01G5.7, T01H3.3, T02C1.2, T02E1.2, T02G5.11, T02G5.3, T03D3.5,
T03F6.3, T04A8.7, T04D3.5, T04D3.8, T04F8.2, T05A12.3, T05B9.1, T05F1.4, T05G5.1, T05H10.4, T05H4.11, T06D4.1, T06D8.9, T07A9.15, T07C4.12, T07D4.5, T07E3.3, T07F12.2, T08D2.6, T08G2.2, T09B4.5, T09B9.1, T10B11.8, T10C6.10, T10E9.1,
T10E9.14, T10E9.2, T10F2.5, T11B7.1, T11G6.5, T12A2.3, T12G3.2, T12G3.6, T13C2.7, T13C5.6, T13F2.2, T13F2.6, T13H5.8, T14B4.1, T14B4.8, T14G11.1, T16G12.6, T16G12.8, T20F5.6, T20F7.1, T21B10.4, T21C9.13, T22B2.1, T22B7.4, T22C8.3,
T22C8.4, T22F3.2, T22H9.1, T23B12.6, T23B5.4, T23E1.2, T23F11.4, T23G5.2, T24B8.3, T24B8.7, T24C4.2, T24D5.2, T24E12.1, T24E12.10, T24E12.11, T24G10.2, T24H10.1, T24H10.4, T25B9.8, T25E12.6, T25G3.1, T26A5.6, T26C11.4, T26C5.3, T26G10.1,
T27A1.3, T27F6.7, T28A11.22, T28A8.4, T28A8.5, T28B11.1, T28C6.3, T28D9.4, T28F2.2, T28F4.1, taf-10, taf-11.1, taf-11.2, taf-11.3, taf-3, taf-7.1, tag-124, tag-131, tag-151, tag-266, tag-276, tag-280, tag-281, tag-294, tag-307,
tag-321, tag-342, tag-353, tag-52, tam-1, tass-1, tbc-2, tbc-8, tbcc-1, tbcd-1, tbck-1, tbp-1, tbx-11, tbx-33, tbx-36, tbx-39, tbx-8, tbx-9, tcab-1, tceb-3, tcl-2, tdp-1, ten-1, tftc-3, tgt-1,
tgt-2, thk-1, thoc-3, thoc-7, tiar-1, tiar-2, tin-10, tin-13, tin-44, tin-9.1, tin-9.2, tipn-1, tlf-1, tlk-1, tlp-1, tmem-131, tmem-208, tmem-39, toc-1, tofu-5, tofu-7, tol-1, tomm-40, tppp-1, tra-1,
tra-2, tra-3, trap-3, trcs-1, trcs-2, trd-1, tre-1, tres-1, trmt-10A, trmt-10C.1, trmt-6, trt-1, trul-1, trx-4, trxr-2, tsp-12, tsp-21, ttc-17, ttc-4, ttr-50, ttr-53, tufm-2, tut-2, txdc-15, txt-19,
uad-2, uaf-2, ubc-18, ubh-4, ubxn-1, ubxn-4, ucp-4, ufbp-1, ufc-1, ufd-3, ufl-1, ugtp-1, uig-1, ulp-4, ulp-5, unc-112, unc-119, unc-129, unc-132, unc-14, unc-34, unc-40, unc-41, unc-5, unc-50,
unc-69, unc-71, unc-76, unc-94, uri-1, use-1, usp-33, usp-46, usp28, uvs-1, vamp-7, vang-1, vars-1, vav-1, vep-1, ver-3, vet-1, vet-2, vha-4, viln-1, vkmt-1, vps-2, vps-20, vps-24, vps-33.2,
vps-39, vps-50, vps-72, W02D3.12, W02D3.4, W02D7.5, W02D7.6, W02D9.2, W02D9.4, W02F12.4, W03C9.5, W03F8.4, W03F9.2, W04A8.1, W04A8.3, W04A8.5, W04A8.6, W04C9.2, W04C9.4, W06A11.4, W06D11.1, W06D11.2, W08A12.3, W08E12.6, W08G11.3,
W09D10.4, W09G12.9, W09G3.7, wac-1.1, wac-1.2, wah-1, wapl-1, wbp-2, wbp-4, wdr-23, wdr-5.1, wdr-83, wip-1, wshc-5, xbx-6, xnd-1, xpg-1, Y105C5A.1268, Y105C5B.19, Y105E8A.11, Y105E8B.6, Y106G6D.1, Y106G6E.4, Y106G6H.16, Y106G6H.6,
Y108G3AL.2, Y10G11A.1, Y110A7A.15, Y111B2A.1, Y111B2A.2, Y116A8C.27, Y119C1B.10, Y11D7A.10, Y11D7A.7, Y14H12B.2, Y17G7B.12, Y17G7B.21, Y18D10A.11, Y22D7AL.4, Y22D7AL.9, Y23H5A.2, Y24F12A.1, Y25C1A.6, Y25C1A.7, Y26E6A.2, Y26E6A.3, Y27F2A.6, Y32G9B.1, Y32H12A.6, Y32H12A.7,
Y34D9A.7, Y37A1A.4, Y37D8A.25, Y37D8A.4, Y37E11B.6, Y37H2A.12, Y38C1AA.1, Y38C1BA.1, Y38H8A.7, Y39A1A.16, Y39A1A.22, Y39A3CL.7, Y39B6A.13, Y39B6A.43, Y39G10AL.1, Y39G10AR.32, Y41C4A.29, Y41D4B.11, Y41E3.7, Y42H9B.3, Y43B11AL.1, Y43D4A.6, Y43E12A.3, Y43F4B.10, Y43F8C.6,
Y44A6C.1, Y44F5A.1, Y45F10D.7, Y45G5AM.9, Y46E12BL.2, Y46G5A.8, Y47D9A.1, Y47G6A.18, Y47G6A.25, Y47G6A.3, Y47G6A.31, Y48A6B.3, Y48B6A.13, Y48C3A.18, Y48E1C.4, Y48G10A.1, Y48G1A.1, Y48G1A.2, Y48G8AR.2, Y48G9A.11, Y49A10A.2, Y49A3A.3, Y49E10.21, Y49E10.4, Y49F6A.5,
Y49F6B.9, Y49G5B.1, Y4C6A.3, Y50D4C.6, Y50D7A.1, Y50D7A.10, Y51B9A.10, Y51F10.4, Y51H7C.3, Y51H7C.7, Y52E8A.2, Y53C10A.6, Y53F4B.1, Y53G8AR.9, Y53H1A.2, Y54E10BR.2, Y54F10BM.13, Y54G11A.9, Y54G2A.26, Y54G2A.73, Y55D9A.2, Y55F3AM.5, Y55F3BR.6, Y56A3A.22, Y56A3A.7,
Y57A10A.13, Y57A10A.24, Y57A10A.27, Y57A10A.5, Y57A10A.8, Y57G11C.33, Y57G11C.36, Y57G7A.2, Y59A8B.12, Y59C2A.3, Y5F2A.4, Y65A5A.1, Y65B4BL.3, Y65B4BL.4, Y66D12A.10, Y66D12A.21, Y66D12A.7, Y66D12A.8, Y67H2A.10, Y69A2AR.28, Y70G10A.1, Y71A12B.12, Y71F9AL.1, Y71F9AL.10, Y71F9B.2,
Y71G12B.10, Y71H2B.2, Y73B3A.1, Y73B3A.17, Y73B6BL.12, Y73B6BL.23, Y73B6BL.29, Y73C8C.3, Y73C8C.8, Y73F8A.1173, Y73F8A.13, Y75B8A.18, Y75B8A.19, Y75B8A.6, Y75B8A.7, Y76A2B.4, Y76B12C.3, Y79H2A.3, Y82E9BR.1, Y82E9BR.22, Y87G2A.13, Y87G2A.18, Y87G2A.25, Y92H12BR.2, Y94H6A.16,
Y94H6A.17, Y94H6A.3, Y94H6A.5, Y97E10AR.4, yju-2, ythc-2, zak-1, ZC204.14, ZC308.4, ZC317.7, ZC434.4, ZC53.1, zen-4, zer-1, zfh-2, zgpa-1, zhit-1, zhp-2, zhp-3, zif-1, zim-1, zim-2, zip-4, zipt-1, zipt-11,
ZK1010.10, ZK1053.4, ZK1098.2, ZK1098.3, ZK1127.3, ZK1127.4, ZK1236.1, ZK1236.9, ZK1307.9, ZK1320.11, ZK1320.7, ZK154.5, ZK177.1, ZK185.1, ZK287.7, ZK355.2, ZK402.1, ZK418.5, ZK484.3, ZK524.4, ZK546.5, ZK616.3, ZK632.10, ZK637.14, ZK643.2,
ZK666.4, ZK686.1, ZK686.2, ZK686.3, ZK688.7, ZK792.5, ZK809.5, ZK829.9, ZK856.11, ZK858.10, ZK858.5, ZK858.6, ZK899.6, ZK945.4, ZK973.11, ZK973.9, znf-236, znf-598, znf-706, zoo-1, ztf-1, ztf-20, ztf-22, ztf-25, ztf-3,
ztf-6, zyg-1, zyg-11
